Organism: Rattus norvegicus
Source: Gene Ontology annotations
Aspect: biological process
Evidence codes: IEA electronic annotation; ISO sequence orthology; ISS sequence or structural similarity

Genes annotated directly (3):
- Mecp2 (methyl CpG binding protein 2): acts upstream of or within, ISO
- Pnpla8 (patatin like domain 8, phospholipase A2): involved in, ISS; IEA; ISO
- Tafazzin (tafazzin, phospholipid-lysophospholipid transacylase): involved in, ISO

Further genes annotated to more specific terms (6):
Pgs1, Crls1, Hadha, Ptpmt1, Tamm41, Pla2g6

GO term: cardiolipin metabolic process
The chemical reactions and pathways involving cardiolipin, 1,3-bis(3-phosphatidyl)glycerol.
Identifier: GO:0032048
Synonyms: cardiolipin metabolism
Parent terms: is a phosphatidylglycerol metabolic process
Child terms with annotated genes: cardiolipin biosynthetic process (4); cardiolipin acyl-chain remodeling (3)
